microRNA set: epithelial cell fate commitment (GO:0072148)
Species: Rattus norvegicus
Database: miEAA, GO Annotations indirect mature

microRNAs (3):
rno-miR-1-3p, rno-miR-34a-3p, rno-miR-34a-5p
